microRNA set: TXNRD1
Species: Homo sapiens
Database: miEAA, NPInter precursor

microRNAs (6):
- hsa-mir-181c
- hsa-mir-194-2
- hsa-mir-196a-2
- hsa-mir-206
- hsa-mir-421
- hsa-mir-448
